Regulon: bZIP52 binding targets
Species: Arabidopsis thaliana
Database: Plant Cistrome DAP-seq (O'Malley et al. 2016)
Family: bZIP
Product: basic leucine-zipper 52
GEO sample: GSM1925806
Assay: DAP-seq on PCR-amplified, unmethylated leaf genomic DNA
Peaks: 11094
Target rule: peak summit from 1,000 bp upstream to 200 bp downstream of the gene start

Genes with a peak near their start (2438):
AT5G02710, CYC1BAT, AT3G09980, AT1G28780, AT1G71360, AT1G28920, RHON1, AT3G30840, AT2G41780, GAS41, WOX10, KAT2, AT4G31860, INT4, XTH10, AT3G05860, AT1G22110, AT3G17365, GIS2, FLA18, ATPMEPCRD, GATL4, AGP17, OCT6, PMSR2,
SK41, MSL3, AT3G61750, SQS1, AT2G41450, AT2G03822, AT5G25920, AT4G19090, AT5G02760, XIB, AT1G34520, AT4G32175, AT1G53340, AT3G58640, AT2G26620, CYP72A8, AT3G21620, PAP16, AT5G01350, AT1G09820, BSK3, AT5G61997, AT5G54050, AT1G16290, MCA1,
WLIM1, AT1G78172, RAB28, AT1G55160, AT3G59370, AT1G51560, AT4G01740, CCR1, AT4G33620, MYB118, RRTF1, NAC076, AT3G11390, UMAMIT36, AT5G40790, AT2G05753, CER4, AT3G09310, AT1G58037, AT4G28025, AT1G36240, AT4G39200, PP2CG1, BZIP24, HB32,
EMB3101, PSBP-1, AT3G02390, AT1G27565, SAUR26, AT3G29195, ASG1, AT4G38700, AT1G06360, ARO2, AT5G47020, KNAT6, CRU2, AT4G38120, VEP1, AT3G13590, ZF1, AT5G66580, AT1G06475, AT1G72140, AT2G46910, PRH75, AT5G56590, AT1G56030, PUB29,
AT3G03870, AT5G37340, AT2G17300, BEH2, AT3G02100, AT1G36230, AT5G22210, AT1G33925, AT1G28880, MC5, CIP7, AIR1, WRKY31, EMB2765, AT4G39270, AT3G10950, AT5G65900, AT1G43730, TEX1, AT5G66420, AT1G78070, scpl37, AT1G15400, SWEET9, AT4G23420,
AT1G48440, APO3, AT5G47390, AT5G50340, AT5G40620, BPS2, AT1G76220, SNC4, ROP1, bZIP75, AT4G30760, MUB4, AGP1, AT1G72700, EXLA3, ESE1, AT1G22320, TIM, AT2G02620, AT3G55700, AT4G26385, BRG3, XTH16, AT1G15430, AT2G01220,
AT2G22420, SRS2, CBL3, AT5G43260, AT1G28800, ORG1, AT5G48385, AT3G30769, AT5G09370, AT5G26250, AtLEA4-1, NBS1, AT5G44380, ECIP1, AT3G52565, AT3G07870, AT2G32070, EMB3143, AT3G14595, MBD4, AT5G20840, HDA14, AT1G05720, RHD1, AT5G52280,
AT4G02540, STM, FRS11, AT5G62730, AT1G50070, HPL1, ATA20, NRPB2, EDA2, AT1G72510, SHY2, EXGT-A3, AT3G12970, AT4G24700, AT5G56410, AT3G62260, AT5G51270, AT2G46375, AT3G05905, AT4G27560, LCR15, AT4G29410, AT4G38540, PRAF1, PHB6,
AT4G37895, AT1G27900, AT3G06950, AT1G74750, AT2G25964, AT3G17380, CYP706A6, AT4G18060, GTG1, AT2G27540, EMB1135, AT3G21945, AT4G24204, AT3G59110, LBD8, AT4G22214, AT4G01810, AT1G31270, AT3G04732, AT4G08270, ATMRK1, AT1G20967, AT5G23510, TOM2A, HBP5,
AT1G01540, AT5G61220, AT3G53402, AT1G22882, AT4G39040, AT5G14330, PGSIP8, AT5G14360, AT1G03022, CHX10, CHX17, AT1G21800, SOX, Cand1, GulLO5, AT4G27620, TPR1, AT1G36095, AT5G06110, AT3G09670, DME, AT4G20250, AT5G65290, AT4G28290, AT1G22290,
JAZ12, SVR3, AHL18, AT5G57950, AT5G25240, AT3G61400, AT1G26200, AT3G46360, AT2G45315, AT1G09750, AT2G24395, AT1G80640, DMT2, AT2G23945, EXLA1, AT5G48290, HAG1, AT1G04850, PIP3, UPI, AT1G50510, AT2G43150, AT4G17610, MCA2, TCP8,
AT2G34357, FLA2, AT2G44920, RSH3, AT1G29960, P5CR, RTFL20, TOM3, AT5G22550, AT2G44925, AT3G49990, RABG3E, AT2G36370, AAK6, AT2G43310, ADSS, PLA2A, AT1G47610, OXS2, AT3G10320, AT3G57100, AT1G67650, AT1G10020, AT3G50560, TUB4,
NUDT16, AT1G14040, AT3G07025, AT1G71430, EXO70H1, AT4G14300, TPLATE, HB2, CYP72C1, AT1G55390, AT4G26390, CCP3, AT3G28155, MIPS1, RR1, AT4G31075, AT5G65950, AT4G36268, AT5G18755, AT2G40800, AGP24, AT3G20365, DUO1, EMS1, EDA5,
AT1G76620, AT5G45220, AT4G18030, AT4G39404, PUX5, AT3G15690, TAF8, AT4G01575, FTA, AT1G03935, ARI10, SOFL1, AT3G54500, AT3G46210, GDU1, AT3G18779, EXL4, AT5G44345, XCT, AT5G38250, AT4G20340, UTR2, NET1C, AT2G38100, FKBP53,
AT5G37010, Phox4, WRKY30, FEI1, AT3G58450, TEM1, AT2G35450, COR413-PM1, AT4G32030, AT3G17550, AT1G49730, GSTT3, AT2G32110, AT2G38480, SPT, AT3G46800, AT3G53365, AT3G17850, AT5G21222, AT3G55570, AT3G17640, AT1G34630, AT2G23690, AT3G54460, UGT74B1,
AT1G31430, AT3G01430, AT1G22550, AT5G01700, AT3G59500, AT1G24480, AT3G11490, AT3G58900, AT4G18320, RSY3, AT1G36992, GONST4, AT2G35615, RHC1A, AT1G22930, SAR1B, AT1G07280, NAXT1, AT3G25790, AT4G13130, AGL28, AT5G19473, AT1G12600, AT3G45530, AT1G19490,
Hrd1A, AT3G43829, ASML2, CRK23, AT3G08890, iPGAM2, AT5G22460, CYCP3;2, MVD1, AT5G53588, AT2G27670, AT4G23730, AT5G21910, SPL12, AT3G07030, AT4G22660, AT5G52090, AT4G37220, AT1G22660, AT1G17300, AT2G17590, CYP96A2, AT5G61350, AT5G46040, AT3G07480,
AT3G03610, NF-YA10, AT2G02680, AT3G50140, AT1G76600, AT1G02770, CYP705A9, GCL1, ACT2, AT5G22170, NAC083, AT2G47115, AT3G11402, BPA1, BON1, IAMT1, AT5G48350, IKU1, AT5G47635, U1.5, AT2G30430, AT3G13990, AT1G28870, AT5G06740, ZIP10,
AT1G15930, MCM10, AT5G13920, AT4G00870, AT1G69990, AT3G55485, ATU2AF35A, UBC28, AT5G44770, AT2G35880, AT4G16970, AT4G22810, GTE6, AT3G01850, VGD1, PRK6, TOM20-4, AT3G62310, AT1G73920, AT5G51540, DR4, AT3G05900, AT3G50020, CYP86A7, CPK13,
AT1G74610, AT2G40450, AT1G29179, AT1G55152, PRP39, AT3G08820, AT2G01400, AT2G04570, AT5G45170, AT4G03010, ALDH10A8, MAPKKK7, AT1G76190, AT1G73890, AT1G68580, ARAC5, AT4G15070, AT5G40340, SHH1, AT4G10620, UBP5, EXL5, AT3G20300, AT4G35160, AT4G08039,
AT1G32375, IMPA-4, AT2G30930, AT3G58320, AT5G66780, BAG2, RBL7, AT2G40925, LDL1, AT5G45470, AT1G05860, ABCB9, FdC2, XTH4, AT5G65240, emb2738, AT1G14120, AT3G55860, AT4G09587, LHCB6, AT5G51420, AT3G53400, CSR1, LCR67, AT3G13435,
AT3G27490, AT2G33780, AT2G01360, AT4G15150, STR18, AT2G45810, AT1G44180, AT5G61865, LBD15, AT2G34740, ABCG25, AT2G04930, AT1G21420, AT1G71300, AT1G52390, TED4, AT3G27240, AT5G27760, AT4G14980, AT2G30550, AT1G76910, AT4G39530, AT2G35050, AT5G67265, AT4G13445,
MYB79, TAF13, SCRL1, KCR1, AT1G76440, AT1G61900, EDA11, AT2G20921, AT4G21745, AT2G33435, OBE1, AT1G31370, TCH4, AT1G07070, AGO3, AT3G06990, AT5G47610, AT1G31460, AT1G62780, BZIP53, AT5G46070, MEE50, AT5G49060, CCD1, PMSR4,
AT3G60897, AT5G26010, EMB975, SKIP4, AT2G45120, AT1G16489, APC1, LAP3, AT2G30984, AT4G01210, AT4G23470, KAS III, AT1G11550, AT5G47590, SCL30, APD2, AT1G50040, TBL39, AT4G19180, AT5G66052, SPP2, AT1G28770, NOXY38, MYB105, AT4G16490,
THE1, AT1G11905, LCR83, XTH33, AP1, AT1G46696, ABO1, AT3G07070, RALFL17, AT3G16851, AT2G01021, AT4G17180, HIPP20, AT3G24820, AT3G55550, AT1G07310, AT4G27120, NTRB, AT3G17370, HXK1, AT1G76290, AT2G36724, SNF7.1, AT2G42320, AT3G21330,
MYB40, ARF16, AT2G24680, AT1G54095, AT5G46920, AT2G46780, AT5G04267, AT4G39985, AT1G61430, AT4G27657, GC5, AT4G28088, AT1G07050, GSL1, AT3G61260, AT3G16190, PLIM2b, PRA1.F4, KCS3, AT1G55700, AT1G20070, AT4G21170, AT3G57110, RSL2, CKA2,
AT1G15170, AT1G66210, AT5G66970, AT3G07690, AT4G24820, AT1G03240, AT1G35780, AT1G69900, AT3G52610, LHCB4.3, MES6, WNK3, AT5G16340, ADK1, AT4G00975, CCS52A2, AT1G20280, AT1G69630, AT3G08020, AT2G16676, SCI1, AT3G59430, HMGB1, MBD8, LAC17,
AT5G53144, TRM27, AT5G39580, GPX5, AT1G14770, ANK6, ATG3, CXE18, MES5, AT5G21020, AT3G49640, AT1G32172, AT1G15530, AAO2, YSL7, LPA2, AT5G05180, ALN, AT3G03590, AT5G11370, AT3G13898, AT1G52170, HSP101, AT2G17785, AT5G53220,
FLA9, NIK1, AT4G28770, AT4G23390, MEE66, AT4G05620, PA2, NAC058, AT2G25482, GA2, AT4G32950, Fh5, OS9, AT3G48450, AT1G71170, AT1G52565, RALFL24, AT5G61940, AT5G43040, Cpn60alpha2, ILL2, AT5G38100, AT1G04140, AT1G55440, AT4G32820,
PME38, AT2G44770, AT2G38920, AT1G54700, EMB2271, AT3G48240, AT3G15470, AT1G27420, AT3G24740, AT3G12930, AT1G76450, AT1G25230, AT1G74620, MAPKKK17, AT3G14205, AT4G27415, AT4G12930, AT1G78520, QQT2, AT2G32200, AT5G22820, HUB2, ELF5A-1, AT2G30760, AT3G19680,
AT2G20790, AT1G28660, AT3G17400, AT2G23100, AT4G37240, AT1G24570, AT3G12585, STP9, AT4G34419, GA20OX5, AT5G15620, AT5G46013, AT4G10950, AT3G18720, AT4G38260, AGL23, GTE2, AT1G42980, HSC70-1, AT4G24930, SYTA, AT1G67350, WAKL4, AT2G40020, AT5G50330,
AT1G10990, BT2, AT1G50100, UBP26, AT1G17430, AT3G27480, AT1G77040, PIP1;5, PDS1, AT5G49750, AT3G13140, AT3G11385, AT1G02160, WRKY53, AT4G37608, ACO2, AT1G29850, AT5G48657, AT3G23470, BT4, BZIP34, BSK4, AT3G20790, AT1G03020, AT2G13450,
AT3G61198, AT3G04220, AT5G56075, AT3G50650, AT3G28770, NRAMP3, AT3G25270, AT3G52920, CYCP1;1, HMG1, AT1G02380, AT2G34300, CLE4, AT3G27520, ABCB17, AT4G17760, AT3G17845, AT5G43535, AT3G50420, AT3G07190, AT1G54200, CRF4, STP4, AT2G43261, ddf2,
AT2G25500, GATL6, CMPG1, LGT8, NRT2.2, RAP2.6, RPL4, MYB11, AT4G16470, HSPRO2, AT4G14905, AT5G04830, AT5G22470, BZIP61, CSLB02, AT4G24840, AT3G09010, EXO, NAC048, AT5G14920, AT1G62520, AT1G14560, AT3G04490, AT2G01210, AT1G48080,
AT1G16022, AT3G17560, MIR862, AT4G03170, AT5G54820, AT4G29450, AT1G78260, AT4G08990, AT3G06670, AT1G35660, AT2G33660, AT3G11325, AT1G47640, RABG3B, MLP329, AT1G16520, AT1G50140, AT5G62280, AT3G20280, AT3G10980, AT2G47780, AT5G23390, AT5G66000, AT4G03827, AT4G02300,
AT1G68552, AT5G41590, AT3G27825, AT3G13223, LNG2, AT1G55928, MOS14, AT5G12110, AT3G63540, CLE26, HCA2, TUA5, CSLA14, CSY2, AT5G27340, AT3G27540, AT5G42203, CIPK23, AT3G19620, AT5G32613, AT1G08590, AT1G65720, EXT10, AT1G75388, AT2G26695,
PIP1A, ARPC1A, AT2G31730, AT3G59130, MIR825, OCT3, AT1G30690, BEH3, AT3G46720, AT4G05470, AT5G35380, AT2G17240, AT3G23370, MGT10, PID, APK2B, AT4G00810, AT3G30580, AT1G30060, AT4G28162, BSL2, AT1G17620, GAPCP-2, AT5G44562, EXPA12,
AT1G18280, AT4G15710, AT1G26208, EMB2795, AT4G08360, AT4G38660, AT1G51860, AT1G15180, AT5G59260, AT3G07550, UGT71C5, AT1G05710, LYM2, AT3G24640, CASP2, PUM3, AT1G30440, DMS11, AT3G08930, AT2G41170, AT5G35050, AT3G45720, TYRDC, AT5G18880, AT1G52540,
AT2G44390, AT5G22680, AT5G57100, GIP1, AT1G26320, AT2G42140, RAB8C, AT1G61240, AT1G28240, ACS11, PMT6, AT4G24100, AT1G60130, AT3G58440, GSTU26, AT5G01015, IRX9-L, AT3G03456, AT1G03982, AT5G04238, AT1G48070, AT4G32960, PLP4, FNR2, AT5G24170,
RAB7A, AT3G27390, XYP2, AT4G00085, AT4G14520, GTE7, WRKY8, AT1G11090, AT1G28650, AT3G52670, AT1G78250, AT2G34950, AT2G01020, PRXIIF, TBL15, TLP1, Hsp70-2, MOB1-like, HKL1, AT3G52570, ATBRXL2, AT1G11390, AT3G17270, AT2G34110, AT4G21580,
NRT2.3, AT2G20784, AT3G55600, AT1G21530, EDA6, AT1G29180, AT5G26848, FED A, TPL, AT3G09960, WRKY11, AT5G14720, AT3G55573, AT1G11560, AT4G00124, AT4G33390, AT3G22250, EXO70E2, AT5G26740, AT3G26922, emb1692, MEE16, PAP1, TGA1, AT5G13500,
AT3G12100, SPA3, FER3, FLS2, MUR3, RABB1C, AT1G74448, AT4G08949, LGT5, RAN1, AT3G07250, AT2G17975, AGP2, AT2G17580, ATSERAT3;1, AT2G32020, AT2G42190, AT1G65850, AT1G17545, AT1G76405, AT5G56100, AT1G15420, AT1G22690, AT1G44094, OCT4,
ATCES1, NHX4, AT2G44304, AT4G03505, AtSPO22, AT5G13400, AT1G73240, AT1G74300, AT1G70220, MIR822, AT5G34870, UCH3, P5CS1, AT2G02640, POLGAMMA1, AT3G48030, AT1G26790, CESA1, DFO, XTH7, AT1G07160, PIP5K6, AT3G55350, FAC19, AT3G46160,
AGL86, AT1G26520, AT5G54000, AT5G63630, SCPL15, AT3G56930, AT5G63410, AT1G74450, RSH2, AT1G14390, AT5G59140, AT5G50115, AT1G22100, AT1G21920, AT4G31805, AT3G52905, HAB1, AT3G12590, AT3G04150, 4CL2, AT1G72790, GAMMA-H2AX, AT1G16515, AT3G60700, GHR1,
AT1G18740, NMD3, ABA1, AT5G11475, AT2G40010, AT5G57610, EMB2768, AT2G44735, AT2G46150, AT1G12423, AT1G12672, BRS1, AT1G19230, CBF2, AT5G59250, PCAP1, AT2G43535, AT4G31408, AT4G29440, AT4G18970, AT3G07000, AT3G28450, COR413-PM2, AT5G67200, AT4G22350,
NEK6, AT2G31940, AT4G21323, AT2G13542, ATCOAE, AT1G04680, MAP1A, AT5G19390, AT2G19790, AT2G44310, AT4G36860, AT5G50136, AT1G16230, AT4G16235, NUDX19, MUB2, AT2G38730, AT4G02000, AIG2, SmD3, AT3G14580, AT3G56200, AT1G71020, LFY, CPK22,
AT3G53080, AT4G24275, AT3G07195, AT3G59020, AGP4, SEOa, AT3G55670, CRR1, AT5G11416, AT1G10000, CAS1, AT3G62790, SP1L2, RABA4C, TKL, CYP707A1, AT3G11590, AT1G50190, AT4G20880, AT4G24290, ALMT1, ECP63, AT2G41830, DRL1, PRK1,
AGP21, SPX1, ORS1, AT2G16245, AT5G60280, AT3G13070, AT5G17150, AT2G19610, AUR1, SFP1, AT4G31080, AT2G14660, AT5G55800, AT1G74910, AT4G08593, AT1G03320, MEA, FLOT1, AT5G49138, AT5G61228, AT1G26795, MYB70, IBH1, AT3G31950, TPS7,
AT1G20730, BSK1, AT5G11480, AT3G30768, AT4G01260, AT3G50651, AT2G38300, AT1G52440, AT3G03828, AT4G28170, AT2G22370, AT1G79090, AT1G16930, AT5G09890, AT2G44530, AT2G44300, AT2G01070, AT3G11560, RPS9, ABCG35, XTH8, RPB5D, GDPD3, AT5G66568, AT1G13040,
AT2G28105, AT5G05400, AT3G27500, MSR2, AT4G35690, AT4G23915, AVA-P4, UMAMIT22, PROT2, INT3, NOI, AT5G58400, AT5G11420, NAC047, AT1G30795, RLK, AT1G75900, CYT1, AT2G25735, AT4G03113, AT5G49990, AT5G05510, CRA1, HMGB2, AT3G43220,
WRKY35, XBAT33, PYL3, AT5G14030, EULS3, AT3G16300, AT5G11940, AT4G32790, AT1G05730, AT2G12400, BME3, AT1G60380, TDP1, AT1G61750, AT5G49215, BGAL3, AT4G35220, NFD4, EXL3, AT4G16500, AT1G29350, AT5G47180, AT5G64552, emb2734, AT1G22680,
AT4G14290, AT4G38810, AT1G54860, AT4G00955, MAPKKK16, AT4G00752, AT1G65000, AT3G09405, PSK2, AT3G61010, AT1G67660, MC8, AT3G14520, IRE1A, AT5G23330, CDPK6, AT5G04780, AT1G44608, AT1G62790, AT5G48770, AT1G20691, DHDPS2, LHB1B1, KT1, AT4G28775,
AT3G55900, AT1G01130, AT1G78830, AT3G20510, PGSIP1, AT3G58220, LBD33, EMB2757, NAC1, AT3G05770, FTM1, AT1G12390, CYP705A28, RSL4, TPS11, CEV1, AT5G22990, MYB73, SHM4, AT2G42180, AT1G73820, AT5G49180, AT2G20080, AT4G01023, AT1G08120,
AT2G43660, PATL2, HVA22K, BGLU3, AT3G62422, AT5G15280, CHL-CPN10, AT3G61755, MAP3KA, AT5G57340, ALF5, AT5G22600, AT1G01240, AT3G58730, HTA12, CCT2, bHLH39, AT5G17980, AT4G01650, AT5G13890, AT2G25070, CLE25, AT1G12660, AT3G01860, AT1G51160,
RABA4B, sks9, AT4G18670, AT1G59740, NIMIN-3, AT5G61620, ALS3, AT3G14120, CYP84A4, AT1G21730, MYB9, AT2G45820, LTPG2, APT2, AT2G31945, AT2G23148, VRN1, AT5G65687, AT3G62370, AT5G22690, AT1G19680, TSO1, AT5G55650, PKT3, PAA2,
AT5G22780, AT4G30250, PFN2, AT2G16250, AT2G31010, AT2G23920, HB-7, AT4G35540, PROPEP2, IAR4, AT3G07260, PDE331, MIR864, AT5G67490, AT1G16480, AT1G32410, AT5G01460, AT1G77525, AT5G03360, AT3G07150, LGT9, AT2G03360, CYP705A32, BRC1, NF-YB13,
LUT1, AT3G01740, AT5G35090, AT4G02485, AT4G39700, AT1G29580, AL5, ALDH3F1, CLC-B, AT2G07698, AT3G17675, AT1G45248, AT3G51980, AT1G43171, AT3G23360, MTPA2, AT3G06270, IAA16, AT5G57480, FUG1, AT1G12244, DTA2, AT2G46490, AT3G01319, AT2G48030,
AT2G47440, AT3G13820, AT5G02660, AT5G23535, AT4G39130, RPS10, AT1G61667, AT5G35605, AT1G74320, AT5G64550, AT1G67900, AT3G23540, AT3G51410, PERK7, AT2G38450, CSLA03, AT2G35460, AT2G22088, CF9, STY17, AT3G42940, AT1G09794, AT4G20350, AT5G67120, AT3G60320,
EMB1865, AT3G17140, AT5G11350, AT1G50590, TEL2, AT3G56810, RDH2, NDA1, RABA1f, AT1G06750, AT1G24010, AT2G36410, MYB77, CMT2, AT3G05835, AT3G02620, AT5G12310, AT3G63020, AT4G18070, AT1G30630, RABA2c, AT4G35070, AT3G04855, AT3G58770, AT4G33870,
AT5G42700, AT4G29580, FAH1, AT1G52380, AT3G12910, AT2G23390, AT3G15605, AT5G33421, AT3G47890, ABCB21, LYK3, CYP705A13, AT2G02780, AT1G56270, NIT1, MPK20, AT2G41550, AT4G23895, SK2, AT4G22360, ANN6, PP2-A10, RPT6A, AT2G04090, AT5G67488,
AT5G35740, AT5G03660, AT1G28810, GRF8, AT2G22180, COBL1, BPS1, DND1, RALFL7, AT2G02700, AT1G30640, AT5G63440, PAB6, ERD14, MLO5, AT1G25275, NdhS, UBC36, AT3G45230, AT3G23350, AT1G08310, AT5G14410, DELTA-TIP, AT1G19540, AT1G05070,
AT1G76170, AT2G22807, AT5G65590, AT1G37020, EDR1, RAD51B, AT4G27280, GBF3, AT5G40450, AT1G03457, AT1G77480, AT4G16070, AT3G60200, AT1G27470, AT4G16190, AT5G48110, AT3G58760, AT5G01010, ABIL1, AT4G32270, AT5G48775, AT4G19130, AT5G36930, MKK6, RPT2b,
AT5G12360, AT3G29010, AT4G40050, AT3G11780, ANNAT2, AT3G13310, AT5G39640, AT3G52550, AT3G59490, AT3G17150, AT2G43670, AT1G76210, CYP76C6, AT2G02795, ADF11, TCP11, AT1G32650, AT3G04997, AT4G14415, CSP41A, AT3G59120, AT5G07580, AT5G05530, ATR1, AT4G08395,
AT4G01130, AT3G08600, AT1G50732, LCBK2, PCL1, AT3G14470, XTH24, AT3G03920, AT5G13825, AT2G42885, F2KP, RTFL19, AT5G23400, ACR8, AT5G66500, AT5G48660, AT1G73040, AT5G58920, XTH15, AT5G10340, AT3G17500, AT1G36580, MEE26, AT5G42092, SAMC1,
KLCR2, AT1G73340, AT3G17670, AT3G14870, AT4G39880, AT5G12090, AT1G64820, AT1G35330, AT1G31410, WRI1, AT5G41071, OPT6, A/N-InvD, SEP4, RPA70D, AT5G66980, AT3G52330, AT3G45420, CBL1, VPS45, LOX4, AT5G48490, AT4G24750, AT3G09950, PSBO1,
AT4G14500, AT1G61610, AT2G34585, AT1G73550, CYP705A19, AT1G03440, AT2G02690, AT1G22570, AT5G50140, AT3G61290, AT1G02813, AT2G46040, AT1G67670, AT5G55780, GH9B5, VCL1, AT2G44660, AT5G25600, SCRL15, RAD23C, AT1G02816, AT4G38225, EMB3144, MPK1, GPAT2,
RIC3, PFK3, AT2G32820, EXL2, COBL6, ROC7, scpl50, BG_PPAP, AT3G18230, CPSRP54, AT1G57906, CRF10, GDH2, AT1G36970, AT1G15410, AT2G37820, AT2G46050, STP1, FKBP13, SSP4b, AT3G28670, AT1G15830, GGP3, ATG18B, AT3G62510,
ASF1B, AT1G22065, WLIM2a, ATCTH, AT1G20720, SPL8, AT1G06170, ECA1, AT5G50345, EXO70A1, AT2G40270, PLDDELTA, CAL, AT1G54215, CRR21, MTO3, AT2G36440, AT3G11800, AT5G45475, AT4G29310, CAT1, AT5G65550, AT2G30320, TAPX, ATG10,
MYB5, AT5G66810, TOP6B, CAT3, ATERDJ3B, AT5G66550, AT4G31280, NF-YB2, AT3G56760, IMPA-6, AT3G22730, ANNAT8, AT4G32480, ROC1, AT1G26773, AT1G19485, AT1G78265, AT2G34000, AT3G61678, AT3G24790, AT3G19508, MIR157b, EXPA5, AT5G19880, AT5G06560,
AT1G55430, GRF2, FLA11, AT4G10820, BLH8, BCA6, AT5G50070, AT4G23440, AT5G53490, HIPP27, AT1G04500, CMT1, ERF-1, YUC7, AT5G65440, AT5G53270, TUB5, AT5G12340, AT5G15845, CER2, SYP71, GDCH, AT3G22183, SLP2, AT1G52750,
AT1G34060, AT1G19430, AT1G72410, AT3G25600, AT4G10730, AT1G03990, AGO4, AT1G48220, AT2G43030, SYN2, AT3G46630, ATSDI1, AT5G04840, AT3G11370, AT4G21720, AT3G57070, LRX3, AT5G15180, SCL8, AT3G07760, PERK1, AT2G45685, AP4.3A, AT4G03140, AT4G30400,
AT1G63720, AT1G74780, emb1379, AT2G39540, AT5G43030, CYP710A4, AT1G18290, AT3G61540, AT1G24110, AT5G51900, AT2G30530, AT4G24860, APC11, AT4G24050, AT1G56050, MIOX1, AT5G15030, NPSN13, ARA7, AT5G07430, RLP9, CLE17, YSL5, AT4G31000, TMK1,
AT4G36648, RABA2D, PP2C74, AT2G42310, BGAL9, SFH12, PUB9, NPSN12, AT2G01680, AT1G12990, AT1G16320, SMO2-2, AT1G29430, AT4G33420, LPAT2, CRCK2, AT4G27850, AT1G09900, HSP23.6-MITO, AT2G42040, SDH5, AT1G76400, AT3G18310, AT4G18150, MYBR1,
SCL14, TPS12, AT1G07870, AT1G28890, AT3G13700, AT3G48790, SAUL1, AT1G20420, AT1G76520, LON3, XTH21, ENOC, BSL1, AT5G01480, TBL25, AT5G44020, AT2G32275, AT4G04960, AT1G77640, AT4G32080, MAP1B, AT5G16640, AT2G35859, AUX1, AT4G05590,
AT4G22666, AT2G16668, AT1G49460, AT3G25550, SWEET10, AT3G49550, AT4G33890, DOR, AT3G02125, ABCA8, AT1G63430, AT1G73530, TSC10A, AT1G71710, AT5G23460, AT3G14860, VAD1, AT1G75420, AT5G44310, AT5G09830, AT5G32450, AT5G10290, HLS1, AT1G14730, AT5G60022,
AT5G41890, PHI-1, UBC22, RABA1b, DEG5, AT2G34100, YUC11, AT5G24080, AT1G06840, AT4G30670, AT1G20550, AT5G14480, AT2G32450, SUMO5, MIR417, AT1G65845, TIL, AT1G26610, AT3G26020, AT5G41800, STRS2, MYB93, AT2G42920, SGR2, CAT6,
ABCI21, AT4G35730, AT3G45110, AT1G69570, DRT101, MEE3, AT5G60310, IDD1, AT5G15360, AT3G60470, FAR8, AT5G65100, PANK1, GAE1, GSTF2, AT5G56369, AT2G37810, AT2G04235, AT1G20970, AT3G20370, AT5G23908, AT1G16430, AT4G16180, AT3G15410, AT3G22080,
AT4G01328, TBL30, AT5G48760, AT2G47740, AT5G54030, P1R3, AtIPCS2, AT1G52050, AT3G49140, MAP65-1, LZF1, SVL4, AT4G02140, AT2G47480, AT3G51990, CIPK15, AT5G01760, AT4G31410, AT3G06435, AT1G11380, AT5G04060, SCRL26, LHCB2.1, AT5G10590, UBP1B,
AT1G06790, AT1G05980, AGP16, CYP81K2, ATJ6, CDF1, AT3G51190, NSH4, AT1G17940, POM1, FAO3, CW9, AT5G56140, BGAL11, AT1G66290, TET7, AT1G04501, AT1G13680, emb2458, MRPL11, AT1G21975, AT1G32385, AT3G56210, CLE40, AT2G20450,
AT3G24480, AT1G05770, AT2G44410, AT4G01330, MRD1, MRH6, KCS7, sks4, RDUF1, PR5K, HSF1, PLP3a, ATN, LOX2, AT3G30770, AT4G14490, AGO1, AT2G25250, UGT73C7, SGT, NPC1, AT5G48020, AT5G06350, WAK1, THH1,
MCM8, AT5G66720, NPGR2, PIP2B, AT4G02160, AT5G02910, AT3G59040, AT5G14020, AT5G51770, AT1G74270, ATR2, SKU5, AT2G36650, AT1G18360, EMB1674, AT5G60990, AGP18, QPT, AT4G38280, FYPP3, AT5G64230, AT5G42360, AT1G27480, MBR1, AT2G34350,
AT1G45240, HSFA3, AT5G46325, AT2G19780, PHT1;9, PLP5, ELF7, LHCB2.2, BXL2, GBF2, WOX12, AT3G43990, AT5G66250, AT1G76530, AT5G18850, AT1G57710, AT3G07010, GTL1, AT4G38401, AT3G23910, AT4G35530, XTH25, AT3G23740, AT3G51370, AT3G13880,
AT1G08440, PIN7, BET9, AT1G32460, AT5G63640, PDV1, LSU2, AT2G37580, AT5G40382, ROP2, AT3G09975, AT3G07470, GSH1, AT4G39756, DCP1, APT1, BAG3, AT5G57040, AT1G73110, AT3G07460, AT5G06980, MAPKKK19, AT5G17280, EC1.1, AT5G64910,
FLA13, AT5G01175, AT3G62360, ABCI13, TGA6, AT5G27240, AT3G55910, LOV1, AT2G24020, NAM, AT3G07570, AT3G62570, IMPL2, AT4G11310, AT1G20770, AT3G13224, AT5G05520, AT2G01100, AT4G38690, AT1G64107, AT3G48900, BIA1, AT1G20015, AGD9, AT5G59940,
BZIP9, AT5G23840, AT2G28130, SLY2, PATL1, AT4G13575, AT2G44500, AT3G55870, AT5G23155, AT2G36480, AT4G38100, MGD2, AT4G03165, AT1G77750, AT5G12420, MEMB12, GLCAK, AT5G54360, EDS5, AT1G14820, CYCD1;1, AT2G41770, AT3G24110, AT4G38092, AT1G62330,
AT5G66660, AT1G33480, CYP81D1, TUA3, AT3G13229, GBF1, DL1C, AT3G17998, TPR10, PSK3, sks17, AT1G48510, AT5G59740, AT4G30690, AT1G28850, AT4G29490, NFU3, SRF3, SDG37, SKS2, AT3G58795, AT1G54870, PRMT10, MEE31, ABCI18,
AT2G08986, HTA13, UBC23, PLAT2, AT5G31412, FER, AT2G20270, AT5G14820, AT3G13510, AT2G39530, AT5G67455, AT5G02220, AT5G65920, AT4G34630, AT4G16510, AT5G48280, ARP4A, AGP15, PORB, AT5G22050, AT3G04700, TRFL8, AT4G29570, AT2G14900, VSR2,
AGL41, NFD6, EMB3119, AT5G57887, AT5G06400, AT3G02880, AT3G03847, VLN2, PYL11, AT1G17540, AT5G55770, AT5G57885, AT4G17612, AT5G19300, AT5G47550, AT1G28860, ENODL1, AT5G23830, ANNAT3, AT2G01023, AT1G53610, RANGAP1, PIP1B, ABCG5, AT3G15359,
AT4G17780, AT1G02305, AT3G52130, AT4G19010, TOM7-2, GR1, AT1G29840, LHY, AT1G30720, bZIP44, RACK1C_AT, AT4G22635, AT1G49280, WAK4, AT5G06440, IAA6, AT1G10120, AT4G35733, AT3G46150, AT2G04845, AT5G11410, PROPEP4, AT5G41761, AT1G73900, AT4G12130,
AT2G25770, AT1G70270, AT1G63080, NET3A, ABCI1, PAC, SMO2-1, BZS1, AT1G06380, AT2G06908, AT2G33970, AT2G23400, NIG, CLT1, AT1G20270, AT5G59990, AT3G46240, AHP3, AT5G11960, SLAH3, AT3G46810, HPA1, AT5G27330, AT2G20142, CIP1,
AT3G12150, ATARCA, AT2G04850, AT5G53590, AT1G10745, AT5G26130, TBL19, AT4G18220, CO, XTH9, AT1G80630, AT1G13880, AT2G35040, AT2G39210, PEPKR1, SARD1, AT2G21200, AT1G07920, AT5G06125, MTM2, AT1G36320, AT5G41860, AT1G29270, RD26, AT5G23180,
AT5G13100, AT1G50440, TOM22-I, AT5G39581, AT3G02670, AT5G53440, CES101, AGP12, XERO1, MAP18, RBP-DR1, SEC10, AT2G05430, AT4G36590, AT2G38780, AT2G20780, ERO2, RAC3, AT4G10370, FEY, AT4G16930, AT1G26930, AGP9, AT2G44230, AT2G36240,
AT3G49220, AT3G46280, XPL1, PDE338, XTR6, OFP10, AT2G28460, AT1G68440, AT2G01820, AT3G16960, AT2G40130, AT5G02700, AT5G02890, AT2G01060, AT3G52790, ABCB6, AT1G28790, AT4G22290, AT4G35660, D6PKL2, ABCG2, AT1G49015, AT1G19715, LAX2, GAUT2,
AT3G43660, AT5G37795, AT2G05920, AT5G54375, PIRL4, AT2G25780, FNR1, LUH, EXLA2, MLP-300B, AT5G06970, AT1G21780, SYP52, AT2G43160, MED31, CBL10, AT1G05740, CDT1B, AT3G50130, ACT11, AT4G15755, AT3G57020, AT5G57345, AL1, AT1G13755,
AT3G55672, ANNAT4, AT4G30170, TPR2, AT4G12500, AT1G61470, AT5G26960, CHY1, AT4G00872, AT3G26240, AT5G65990, KCS1, WNK6, AT3G41979, AT4G02100, CH1, AT3G29190, AT3G17920, EDL1, AT5G20890, AT4G29560, SLT1, TT12, AT3G28193, AT5G58110,
AGP22, ATB' GAMMA, ENP, RbcX1, AT5G66440, AT2G36360, BET10, AT3G26550, CYP702A2, AT2G30105, CYP706A3, AT1G18270, AT1G28375, AT1G57630, CAM2, LTI30, AT1G61460, AT4G03580, AT2G33630, MAPKKK6, TUB7, CESA4, ABCB13, SNAP29, CER1,
AT1G18680, AT5G64650, CAX7, AT2G28450, AT1G13605, NAC052, YLMG2, AT1G10390, SMB, AT5G48780, AT2G37540, VDAC2, AT3G15115, MES1, AT3G56740, EMB2763, SEC6, WRKY4, AT3G14840, AT5G17740, AFH1, AT1G54775, ATAF2, AT5G51530, AT2G23110,
AT4G11210, AT3G58165, AT1G51850, AT1G74280, UNE11, KCS4, AT5G38580, AT1G05080, AT3G05975, AT3G26070, AT3G44510, AT5G09580, AT3G50640
